Phenotype: Esophageal atresia
Species: Homo sapiens
Database: Human Phenotype Ontology gene annotations
Description: A developmental defect resulting in complete obliteration of the lumen of the esophagus such that the esophagus ends in a blind pouch rather than connecting to the stomach.
Identifier: HP:0002032
Synonyms: Birth defect in which part of esophagus did not develop; Birth defect in which part of oesophagus did not develop
Parent terms: is a Abnormal esophagus morphology; is a Gastrointestinal atresia

Genes with this phenotype in their diseases (38):
- AR (androgen receptor): Non-syndromic posterior hypospadias (ORPHA:95706, occasional)
- ARNT2 (aryl hydrocarbon receptor nuclear translocator 2): Septo-optic dysplasia spectrum (ORPHA:3157, occasional)
- CACHD1 (cache domain containing 1): Davis-Wells syndrome (OMIM:621566, 1/6)
- CHD7 (chromodomain helicase DNA binding protein 7): CHARGE syndrome (OMIM:214800)
- DYNC2H1 (dynein cytoplasmic 2 heavy chain 1): Short rib-polydactyly syndrome, Verma-Naumoff type (ORPHA:93271, occasional)
- DYNC2I1 (dynein 2 intermediate chain 1): Short rib-polydactyly syndrome, Verma-Naumoff type (ORPHA:93271, occasional)
- DYNC2I2 (dynein 2 intermediate chain 2): Short rib-polydactyly syndrome, Verma-Naumoff type (ORPHA:93271, occasional)
- EFTUD2 (elongation factor Tu GTP binding domain containing 2): mandibulofacial dysostosis-microcephaly syndrome (OMIM:610536, occasional)
- ERCC4 (ERCC excision repair 4, endonuclease catalytic subunit): Fanconi anemia complementation group Q (OMIM:615272, 1/2)
- FAAP100 (FA core complex associated protein 100): Fanconi anemia complementation group X (OMIM:621258, 1/3)
- FANCB (FA complementation group B): Fanconi anemia complementation group B (OMIM:300514, 1/6); VACTERL with hydrocephalus (ORPHA:3412, very frequent)
- FANCD2 (FA complementation group D2): Fanconi anemia complementation group D2 (OMIM:227646, 1/29)
- FANCL (FA complementation group L): Fanconi anemia complementation group L (OMIM:614083, 2/3)
- FGFR1 (fibroblast growth factor receptor 1): Septo-optic dysplasia spectrum (ORPHA:3157, occasional)
- FGFR2 (fibroblast growth factor receptor 2): Apert syndrome (ORPHA:87, occasional); Apert syndrome (OMIM:101200)
- FOXF1 (forkhead box F1): alveolar capillary dysplasia with misalignment of pulmonary veins (OMIM:265380, 1/14)
- HESX1 (HESX homeobox 1): Septo-optic dysplasia spectrum (ORPHA:3157, occasional)
- IFT80 (intraflagellar transport 80): Short rib-polydactyly syndrome, Verma-Naumoff type (ORPHA:93271, occasional)
- ITGA6 (integrin subunit alpha 6): junctional epidermolysis bullosa with pyloric atresia (OMIM:226730)
- ITGB4 (integrin subunit beta 4): junctional epidermolysis bullosa with pyloric atresia (OMIM:226730)
- MAMLD1 (mastermind like domain containing 1): Non-syndromic posterior hypospadias (ORPHA:95706, occasional)
- MARK2 (microtubule affinity regulating kinase 2): autosomal dominant intellectual developmental disorder 76 (OMIM:621285, 1/27)
- MYCN (MYCN proto-oncogene, bHLH transcription factor): Feingold syndrome type 1 (ORPHA:391641, frequent); Feingold syndrome type 1 (OMIM:164280, 25/77)
- OTX2 (orthodenticle homeobox 2): Septo-optic dysplasia spectrum (ORPHA:3157, occasional)
- PAH (phenylalanine hydroxylase): Maternal phenylketonuria syndrome (ORPHA:2209, very rare)
- PAICS (phosphoribosylaminoimidazole carboxylase and phosphoribosylaminoimidazolesuccinocarboxamide synthase): PHOSPHORIBOSYLAMINOIMIDAZOLE CARBOXYLASE DEFICIENCY (OMIM:619859, 2/2)
- PLEC (plectin): junctional epidermolysis bullosa with pyloric atresia (OMIM:226730)
- POLA1 (DNA polymerase alpha 1, catalytic subunit): X-linked intellectual disability, van Esch type (OMIM:301030, 1/9)
- PROKR2 (prokineticin receptor 2): Septo-optic dysplasia spectrum (ORPHA:3157, occasional)
- RMRP (RNA component of mitochondrial RNA processing endoribonuclease): cartilage-hair hypoplasia (OMIM:250250)
- SIX6 (SIX homeobox 6): anophthalmia/microphthalmia-esophageal atresia syndrome (OMIM:206900)
- SMARCD1 (SWI/SNF related BAF chromatin remodeling complex subunit D1): Coffin-Siris syndrome 11 (OMIM:618779, 1/5)
- SOX2 (SRY-box transcription factor 2): Anophthalmia/microphthalmia-esophageal atresia syndrome (ORPHA:77298, very frequent); anophthalmia/microphthalmia-esophageal atresia syndrome (OMIM:206900); Septo-optic dysplasia spectrum (ORPHA:3157, occasional)
- SOX3 (SRY-box transcription factor 3): Septo-optic dysplasia spectrum (ORPHA:3157, occasional)
- WBP11 (WW domain binding protein 11): vertebral, cardiac, tracheoesophageal, renal, and limb defects (OMIM:619227, 6/12)
- WDR35 (WD repeat domain 35): Short rib-polydactyly syndrome, Verma-Naumoff type (ORPHA:93271, occasional)
- YY1 (YY1 transcription factor): Gabriele-de Vries syndrome (ORPHA:506358, occasional)
- ZIC3 (Zic family zinc finger 3): VACTERL association, X-linked, with or without hydrocephalus (OMIM:314390, 1/1)
